Organism: Homo sapiens
Source: Harmonizome dataset WikiPathways Pathways 2014
Set type: pathway

Genes (40):
ABCG5, ABCG8, ADH1A, ADH4, ALDH1A1, ALDH1A2, ALDH1A3, AWAT2, BCO1, BCO2, CD36, CRABP1, CRABP2, CYP26A1, CYP26B1, CYP2E1, DHRS3, LPL, LRAT, NPC1L1, RARA, RARB, RARG, RBP1, RBP2,
RBP4, RBP7, RDH10, RDH12, RDH5, RDH8, RETSAT, RLBP1, RPE65, RXRA, RXRB, RXRG, SCARB1, SULT1A1, SULT2B1

Set: Vitamin A and Carotenoid Metabolism(Homo sapiens)
Link: http://www.wikipathways.org/instance/WP716_r83589
